# GOBP_MUSCLE_ADAPTATION

Organism: Homo sapiens
Source: MSigDB 2026.2.Hs, GO biological process

muscle adaptation

Members (110):
ACACB, ACTN3, ADCY10, ADRA1A, ADRA1B, AGT, AKAP6, APLNR, ARRB2, ASB2, ATP2B4, BMP10, CAMK2B, CAMK2D, CAMK2G, CAMTA2, CASQ1, CAV3, CERS1, CFLAR, CTDP1, CYBA, DAG1, DMD, EDN1,
ERRFI1, FBXO32, FOXO1, FOXO3, FOXP1, G6PD, GATA5, GATM, GLRX3, GSK3A, GSN, HAND2, HDAC4, HMOX1, IGF1, IGFBP5, IL10, IL10RA, IL1B, IL1R1, IL6ST, INPP5F, JUND, KLF15, KLF4,
LMCD1, LMNA, MEF2A, MIR1-1, MIR133A1, MIR145, MIR17, MIR199A1, MIR199B, MIR19A, MIR19B1, MIR208A, MIR208B, MIR20A, MIR21, MIR214, MIR25, MIR34B, MIR34C, MIR499A, MLIP, MRGPRD, MSTN, MTPN, MYMK,
MYOC, MYOG, MYOZ1, MYOZ2, MYOZ3, NOL3, NOS3, NOTCH1, NR4A3, P2RX4, PAK1, PARP1, PDE9A, PDGFB, PDGFRB, PPARA, PPARG, PRKCA, RGS2, RGS4, ROCK1, ROCK2, SCN5A, SLC9A1, SMAD3,
SMAD4, STUB1, TCAP, TNFRSF1A, TNFRSF1B, TOMM70, TRIM63, TRPC3, TWF1, YY1

Exact source: GO:0043500
